cardiolipin binding (GO:1901612)
Mus musculus, miEAA, GO Annotations indirect mature

microRNAs (29):
mmu-miR-467g, mmu-miR-669f-3p, mmu-miR-466a-3p, mmu-miR-3089-5p, mmu-miR-883b-3p, mmu-miR-345-3p, mmu-miR-3082-5p, mmu-miR-466n-3p, mmu-miR-297b-3p, mmu-miR-876-5p, mmu-miR-411-5p, mmu-miR-669m-3p, mmu-miR-466d-3p, mmu-miR-1199-5p, mmu-miR-124-3p, mmu-miR-363-5p, mmu-miR-3067-5p, mmu-miR-759, mmu-miR-665-3p, mmu-miR-5135, mmu-miR-804, mmu-miR-1195, mmu-miR-155-5p, mmu-miR-1906, mmu-miR-466e-3p,
mmu-miR-323-3p, mmu-miR-883a-3p, mmu-miR-139-5p, mmu-miR-3473c
